# Reduced muscle carnitine level

Organism: Homo sapiens
Source: Human Phenotype Ontology gene annotations

A reduction in the level of carnitine in muscle tissue.

Genes with this phenotype in their diseases (1):
- SLC22A5 (solute carrier family 22 member 5): systemic primary carnitine deficiency disease (OMIM:212140)

Identifier: HP:0030362
Parent terms: is a Abnormal muscle tissue metabolite concentration
